# semantic dementia

Organism: Rattus norvegicus
Source: Rat Genome Database disease ontology annotations
Evidence codes: ISO sequence orthology

A primary progressive aphasia that is characterized by the progressive, amodal and profound loss of semantic knowledge and behavioral abnormalities, attributable to the degeneration of the anterior temporal lobes.

Genes annotated directly (2):
- Grn (granulin precursor): ISO from ClinVar PMID:16199547
- Mapt (microtubule-associated protein tau): ISO from ClinVar PMID:25741868

Identifier: DOID:0081391
Synonyms: semantic variant of primary progressive aphasia; semantic variant PPA
Parent terms: is a primary progressive aphasia
